TRIHEXYPHENIDYL
Homo sapiens, Probes & Drugs

Targets (16):
- MAPT (microtubule associated protein tau): biochemical pActivity 5.75
- PMP22 (peripheral myelin protein 22): biochemical pActivity 4.02
- CHRM5 (cholinergic receptor muscarinic 5): antagonist; biochemical pActivity 7.8; cellular pActivity 7.99
- OPRM1 (opioid receptor mu 1): biochemical pActivity 4.78
- AMPC: biochemical pActivity 4.45
- SIGMAR1 (sigma receptor chaperone 1): cellular pActivity 7.16
- CHRM1 (cholinergic receptor muscarinic 1): antagonist; biochemical pActivity 8.87; cellular pActivity 8.7; drug target
- CYP2D6 (cytochrome P450 family 2 subfamily D member 6 (gene/pseudogene)): cellular pActivity 5.61
- CHRM2 (cholinergic receptor muscarinic 2): antagonist; biochemical pActivity 7.8; cellular pActivity 7.73
- KCNH2 (potassium voltage-gated channel subfamily H member 2): biochemical pActivity 4.72
- ADRA1A (adrenoceptor alpha 1A): biochemical pActivity 5.02
- HTR1A (5-hydroxytryptamine receptor 1A): biochemical pActivity 4.8
- BLM (BLM RecQ like helicase): biochemical pActivity 8.49
- CHRM3 (cholinergic receptor muscarinic 3): antagonist; biochemical pActivity 8.19; cellular pActivity 7.82
- CHRM4 (cholinergic receptor muscarinic 4): antagonist; biochemical pActivity 8.59; cellular pActivity 8.26
- ADRB3 (adrenoceptor beta 3): agonist
